Organism: Mus musculus
Source: Enrichr library MGI Mammalian Phenotype Level 4 2024
Set type: genes associated with a phenotype
Resource: http://www.informatics.jax.org/

Genes (11):
- Arl3 (ADP-ribosylation factor-like 3)
- Bicc1 (BicC family RNA binding protein 1)
- Cys1 (cystin 1)
- Fga (fibrinogen alpha chain)
- Ift88 (intraflagellar transport 88)
- Men1 (multiple endocrine neoplasia 1)
- Mitf (melanogenesis associated transcription factor)
- Pkhd1 (polycystic kidney and hepatic disease 1)
- Pkd1 (polycystin 1, transient receptor potential channel interacting)
- Pkd2 (polycystin 2, transient receptor potential cation channel)
- Ucp2 (uncoupling protein 2 (mitochondrial, proton carrier))

Gene list: Pancreas Cyst MP:0003336
